# p38 MAPK signaling pathway

Organism: Rattus norvegicus
Source: NCI-Nature Pathway Interaction Database, Enrichment Map gene sets
Note: members projected from human orthologs

Genes (22):
- Atm (ATM serine/threonine kinase)
- Camk2b (calcium/calmodulin-dependent protein kinase II beta)
- Gadd45a (growth arrest and DNA-damage-inducible, alpha)
- Gadd45b (growth arrest and DNA-damage-inducible, beta)
- Gadd45g (growth arrest and DNA-damage-inducible, gamma)
- Map2k3 (mitogen activated protein kinase kinase 3)
- Map2k6 (mitogen-activated protein kinase kinase 6)
- Map3k1 (mitogen-activated protein kinase kinase kinase 1)
- Map3k10 (mitogen activated protein kinase kinase kinase 10)
- Map3k3 (mitogen activated protein kinase kinase kinase 3)
- Map3k4 (mitogen activated protein kinase kinase kinase 4)
- Map3k6 (mitogen-activated protein kinase kinase kinase 6)
- Map3k7 (mitogen activated protein kinase kinase kinase 7)
- Mapk11 (mitogen-activated protein kinase 11)
- Mapk14 (mitogen activated protein kinase 14)
- Rac1 (Rac family small GTPase 1)
- Tab2 (TGF-beta activated kinase 1/MAP3K7 binding protein 2)
- Taok1 (TAO kinase 1)
- Taok3 (TAO kinase 3)
- Traf2 (Tnf receptor-associated factor 2)
- Traf6 (TNF receptor associated factor 6)
- Txn1 (thioredoxin 1)
